Organism: Mus musculus
Source: Enrichr library MGI Mammalian Phenotype 2017
Set type: genes associated with a phenotype

Genes (19):
Abca1, Cdkn1c, Cdkn2c, Cyp11a1, Cyp11b1, Cyp27a1, Efna5, Glrb, H6pd, Hsd11b1, Lepr, Lhcgr, Men1, Nr3c1, Tgfb1, Tlr2, Tmem248, Whrn, Wrn

Gene list: MP:0000642 enlarged adrenal glands
